Dilated Ureter MP:0003586
Mus musculus, Enrichr library MGI Mammalian Phenotype Level 4 2024

Set type: genes associated with a phenotype
Resource: http://www.informatics.jax.org/

Genes (13):
- Cyfip2 (cytoplasmic FMR1 interacting protein 2)
- Fstl1 (follistatin-like 1)
- Tshz3 (teashirt zinc finger family member 3)
- Adamts3 (ADAM metallopeptidase with thrombospondin type 1 motif 3)
- Dlg1 (discs large MAGUK scaffold protein 1)
- Pdgfra (platelet derived growth factor receptor, alpha polypeptide)
- Smpd4 (sphingomyelin phosphodiesterase 4)
- Agtr2 (angiotensin II receptor, type 2)
- Ret (ret proto-oncogene)
- Lzts2 (leucine zipper, putative tumor suppressor 2)
- Bmp4 (bone morphogenetic protein 4)
- Pax2 (paired box 2)
- Nfia (nuclear factor I/A)
